Organism: Homo sapiens
Source: Enrichr library Rare Diseases AutoRIF ARCHS4 Predictions
Set type: genes associated with a disease
Resource: https://amp.pharm.mssm.edu/geneshot/

Genes (200):
APOM, F13B, TAT, UGT1A4, APOB, SLC13A5, TFR2, F7, PGLYRP2, SERPINA7, SERPIND1, AGXT2, CFI, SERPINA1, HAO1, UGT2B4, MST1P2, CFHR2, AMBP, F2, APOA5, CFH, NR1I2, SERPINA5, SHMT1,
PRODH2, HSD17B6, CYP2C8, PROC, HPD, APOA2, LPA, APCS, AMDHD1, MTND4P20, HYAL1, CES1, PC, HPX, ACSM2B, HPN, GLYCTK, AFM, AGXT, BHMT2, C8A, RP11-35N6.6, HGD, C3, SLC2A2,
ALB, SERPINA3, RP4-608O15.3, APOH, CFHR1, GBP7, UGT2B10, HGFAC, SMLR1, SARDH, SLC39A14, CFHR4, TDO2, FGG, APOC4-APOC2, SERPINA4, INHBC, TF, GYS2, SEC16B, ADH1C, SLC27A2, TMPRSS6, AGT, C5,
PIPOX, FTCD, FCN2, UGT1A3, APOF, NR1H4, FMO3, APOC3, SLC17A2, MAT1A, HP, HPR, PLG, ACOX2, OTC, SLC22A1, ABCG5, F11, ORM1, DMGDH, IGFBP1, UROC1, APOC1, BAAT, RP5-966M1.6,
ALDH4A1, MBL2, ABCC2, VTN, UGT2B7, PROS1, A1BG, SERPINA11, CP, ACOT12, HNF4A, CYP2C9, ASGR1, SLC38A3, ORM2, SLC22A10, ADH1A, MASP2, SERPINA10, SLCO1B1, FGA, RBP4, C4B_2, GLYAT, C4A,
CYP2E1, CYP4A11, ADH6, A2M, GJB1, CYP4A22, C4B, PCSK6, EHHADH, ADH4, UGT2B27P, MST1, GNMT, C2orf72, PLGLB2, FGB, AOX1, G6PC1, DPYS, ANG, C3P1, SLC22A7, ASGR2, CYP8B1, MLXIPL,
AHSG, ITIH2, CFHR5, CYP2D6, KNG1, HRG, EPHX1, ACSM5, AKR1C4, A1CF, UGT1A9, CYP2C19, CPB2, ITIH1, SERPINF2, ARG1, ANGPTL3, FGL1, ITIH4, SERPINC1, C4BPA, C8B, FMO5, F9, UGT1A1,
F12, SLC25A47, LRG1, F5, GCKR, ABCG8, CFHR3, POR, SLC10A1, C9, SAA4, PON1, ABCB11, APOC2, HAO2, CPN1, C2, ACSM2A, SDS, ABCC6, ITIH3, PAH, ABCB4, CFB, RGN

Gene set: Benign rolandic epilepsy (BRE)
